# negative regulation of bone mineralization (GO:0030502)

Organism: Homo sapiens
Source: miEAA, GO Annotations mature

microRNAs (1):
hsa-miR-208a-3p
